LINC-01572:28
Homo sapiens, LncTarD

Positively regulated targets (1):
- CDKN1B (cyclin dependent kinase inhibitor 1B): Polycystic ovary syndrome, cell proliferation(-);cell cycle(-); PMID 30293818

Targets, other relation (1):
- SKP2 (S-phase kinase associated protein 2): Polycystic ovary syndrome, interact with protein, cell proliferation(-);cell cycle(-); PMID 30293818
